Term: hyperuricemia
Species: Homo sapiens
Database: DISEASES (Jensen lab), experiments channel; confidence from 1 to 5
Description: An acquired metabolic disease that has material basis in an abnormally high level of uric acid in the blood.
Identifier: DOID:1920
Synonyms: blood urate raized; uricacidemia
Parent terms: is a acquired metabolic disease; is a Pathologic Processes

Genes annotated directly (3):
- ACAD10 (acyl-CoA dehydrogenase family member 10): confidence 2, TIGA
- MAPKAPK5 (MAPK activated protein kinase 5): confidence 2, TIGA
- ALDH2 (aldehyde dehydrogenase 2 family member): confidence 2, TIGA

Genes annotated directly: confidence 1, TIGA (6):
- SPP1 (secreted phosphoprotein 1)
- SLC2A9 (solute carrier family 2 member 9)
- ABCG2 (ATP binding cassette subfamily G member 2 (JR blood group))
- WDR1 (WD repeat domain 1)
- PKD2 (polycystin 2, transient receptor potential cation channel)
- CNTN5 (contactin 5)
